Organism: Homo sapiens
Source: Harmonizome dataset HMDB Metabolites of Enzymes
Set type: metabolite
Association: protein-metabolite associations by manual literature curation
Measurement: association by literature curation

Genes (34):
- APOA1 (apolipoprotein A1)
- APOA4 (apolipoprotein A4)
- APOA5 (apolipoprotein A5)
- APOB (apolipoprotein B)
- APOC3 (apolipoprotein C3)
- APOE (apolipoprotein E)
- CD36 (CD36 molecule (CD36 blood group))
- CEL (carboxyl ester lipase)
- CES1 (carboxylesterase 1)
- CETP (cholesteryl ester transfer protein)
- CPT1A (carnitine palmitoyltransferase 1A)
- CPT1B (carnitine palmitoyltransferase 1B)
- CPT2 (carnitine palmitoyltransferase 2)
- DGAT1 (diacylglycerol O-acyltransferase 1)
- DGAT2 (diacylglycerol O-acyltransferase 2)
- LIPA (lipase A, lysosomal acid type)
- LIPC (lipase C, hepatic type)
- LIPE (lipase E, hormone sensitive type)
- LIPF (lipase F, gastric type)
- LIPG (lipase G, endothelial type)
- LPL (lipoprotein lipase)
- MGLL (monoglyceride lipase)
- MOGAT1 (monoacylglycerol O-acyltransferase 1)
- MOGAT2 (monoacylglycerol O-acyltransferase 2)
- MOGAT3 (monoacylglycerol O-acyltransferase 3)
- MTTP (microsomal triglyceride transfer protein)
- P4HB (prolyl 4-hydroxylase subunit beta)
- PLB1 (phospholipase B1)
- PNLIP (pancreatic lipase)
- PNLIPRP1 (pancreatic lipase related protein 1)
- PNLIPRP2 (pancreatic lipase related protein 2 (gene/pseudogene))
- PNPLA3 (patatin like domain 3, 1-acylglycerol-3-phosphate O-acyltransferase)
- PNPLA4 (patatin like domain 4, phospholipase and triacylglycerol lipase)
- SLC27A1 (solute carrier family 27 member 1)

Gene set: TG(14:1(9Z)/20:5(5Z,8Z,11Z,14Z,17Z)/16:1(9Z))
Link: http://www.hmdb.ca/metabolites/HMDB48323
